Gene set: Other allied disorders of spine
Species: Homo sapiens
Database: Enrichr library PheWeb 2019
Set type: genes mapped to variants associated with a trait
Resource: http://pheweb.sph.umich.edu/

Genes (15):
PCDH15 GABRB3 ME2 ELAC1 STON2 RP11-729L2.2 SMOC1 DHFR FCGR2B GCC2 SMAD4 CIMIP5 TENT5A AC005008.2 PRR20A
